Relations of Homo sapiens SLC35D1 in MSigDB transcription factor motif sets, through Pathway Commons

SLC35D1 has its expression controlled by DDIT3; E2F1; FOXF2; FOXJ1; GTF3A; MEIS1; NR3C1; NRF1; SP1.